# acinar cell carcinoma

Organism: Rattus norvegicus
Source: Rat Genome Database disease ontology annotations
Evidence codes: ISO sequence orthology

A carcinoma that has material basis in abnormally proliferating cells, derives from spindle cells and/or derives from giant cells.

Genes annotated directly (1):
- Apc (APC regulator of WNT signaling pathway): ISO PMID:11891193

Further genes annotated to more specific terms (2):
Braf Src

Identifier: DOID:3025
Synonyms: acinar carcinoma; acinar carcinomas; acinar cell adenocarcinoma; Acinar Cell Adenocarcinomas; Acinar Cell Carcinomas; Acinic Cell Adenocarcinoma
Parent terms: is a adenocarcinoma; is a malignant cystadenoma
Child terms with annotated genes: pancreatic acinar cell adenocarcinoma (2)
